Organism: Saccharomyces cerevisiae S288C
Source: Gene Ontology annotations
Aspect: biological process
Evidence codes: IDA direct assay

Genes annotated directly (1):
- URA2 (bifunctional carbamoylphosphate synthetase/aspartate transcarbamylase): involved in, IDA PMID:5651325

Further genes annotated to more specific terms (5):
- CDD1 (cytidine deaminase)
- URA10 (orotate phosphoribosyltransferase URA10)
- URA5 (orotate phosphoribosyltransferase URA5)
- URH1 (trifunctional uridine nucleosidase/nicotinamide riboside hydrolase/nicotinic acid riboside hydrolase)
- URK1 (uridine kinase URK1)

GO term: pyrimidine nucleoside biosynthetic process
The chemical reactions and pathways resulting in the formation of one of a family of organic molecules consisting of a pyrimidine base covalently bonded to a sugar ribose (a ribonucleoside) or deoxyribose (a deoxyribonucleoside).
Identifier: GO:0046134
Synonyms: pyrimidine nucleoside anabolism; pyrimidine nucleoside biosynthesis; pyrimidine nucleoside formation; pyrimidine nucleoside synthesis
Parent terms: is a pyrimidine nucleoside metabolic process; is a nucleoside biosynthetic process; is a pyrimidine-containing compound biosynthetic process
Child terms with annotated genes: pyrimidine nucleoside salvage (3); pyrimidine deoxyribonucleoside biosynthetic process (3); pyrimidine ribonucleoside biosynthetic process (3)
